microRNA set: Sbk1
Species: Mus musculus
Database: miEAA, NPInter mature

microRNAs (19):
- mmu-miR-6540-5p
- mmu-miR-5624-3p
- mmu-miR-544-3p
- mmu-miR-92b-3p
- mmu-miR-421-3p
- mmu-miR-465a-3p
- mmu-miR-682
- mmu-miR-363-3p
- mmu-miR-124-3p
- mmu-miR-25-3p
- mmu-miR-465c-3p
- mmu-miR-871-5p
- mmu-miR-1894-3p
- mmu-miR-92a-3p
- mmu-miR-32-5p
- mmu-miR-137-3p
- mmu-miR-367-3p
- mmu-miR-705
- mmu-miR-465b-3p
